# auditory system disease

Organism: Caenorhabditis elegans
Source: Alliance of Genome Resources disease annotations
Further genes annotated only to more specific terms: 341
Evidence codes: IEA electronic annotation

A sensory system disease that is characterized by auditory dysfunction located in the auditory system.

Associated genes (14):
- ceh-33 (Homeobox protein ceh-33): implicated via orthology, IEA based on SIX1 (Hsa)
- ceh-34 (Homeobox protein ceh-34): implicated via orthology, IEA based on SIX1 (Hsa)
- eftu-2 (Tr-type G domain-containing protein): implicated via orthology, IEA based on EFTUD2 (Hsa)
- egl-15 (Myoblast growth factor receptor egl-15;receptor protein-tyrosine kinase): implicated via orthology, IEA based on Fgfr1 (Rno)
- gta-1 (putative 4-aminobutyrate aminotransferase, mitochondrial): implicated via orthology, IEA based on Abat (Rno)
- hum-6 (Unconventional myosin heavy chain 6): implicated via orthology, IEA based on ck (Dme)
- let-756 (Protein let-756): marker via orthology, IEA based on Fgf2 (Rno) | implicated via orthology, IEA based on FGF2 (Hsa)
- metr-1 (putative methionine synthase): implicated via orthology, IEA based on MTR (Hsa)
- mthf-1 (putative methylenetetrahydrofolate reductase (NADPH)): implicated via orthology, IEA based on MTHFR (Hsa)
- nmr-2 (Ionotropic glutamate receptor C-terminal domain-containing protein;PBPe domain-containing protein): marker via orthology, IEA based on Grin2a (Rno)
- rme-2 (EGF-like domain-containing protein): implicated via orthology, IEA based on EGF (Hsa)
- sulp-7 (SLC26A/SulP transporter domain-containing protein;STAS domain-containing protein): implicated via orthology, IEA based on SLC26A5 (Hsa)
- sulp-8 (STAS domain-containing protein): implicated via orthology, IEA based on SLC26A5 (Hsa)
- Y62E10A.6 (NADPH:adrenodoxin oxidoreductase, mitochondrial): implicated via orthology, IEA based on ARH1 (Sce)

Identifier: DOID:2742
Synonyms: ear and mastoid disease; ear disease; ear diseases; otological disease; otological diseases; otologic disease
Parent terms: is a sensory system disease; is a Otorhinolaryngologic Diseases
Child terms with annotated genes: tympanosclerosis (5); retrocochlear disease (55); inner ear disease (219); middle ear disease (50); Congenital Microtia (9); Hearing Disorders (246); Otitis (45)
